Compounds and their targets, Probes & Drugs
Organism: Homo sapiens

PD227569: AMPC (biochemical pActivity 4.6); TP53 (biochemical pActivity 6.0)
VANILLIC ACID: AMPC (biochemical pActivity 4.6); XDH (biochemical pActivity 5.07); HTT (biochemical pActivity 5.4)
PD014591: AMPC (biochemical pActivity 4.65)
Gelsemine: AMPC (biochemical pActivity 4.65)
WAY-340460: AMPC (biochemical pActivity 4.65)
PD233003: AMPC (biochemical pActivity 4.65)
PD229036: AMPC (biochemical pActivity 4.65); ALDH1A1 (biochemical pActivity 4.5)
Cloxyfonac: AMPC (biochemical pActivity 4.65); MAPT (biochemical pActivity 4.75)
ADRENOSTERONE: AMPC (biochemical pActivity 4.65); POLB (biochemical pActivity 5.35)
LINALOOL: AMPC (biochemical pActivity 4.65); TRPM8 (partial agonist)
PD218689: AMPC (biochemical pActivity 4.66)
WAY-635925: AMPC (biochemical pActivity 4.7)
(Rac)-Betuligenol: AMPC (biochemical pActivity 4.7)
PD217408: AMPC (biochemical pActivity 4.7); ADORA2B (biochemical pActivity 7.63; cellular pActivity 7.63)
WAY-305025: AMPC (biochemical pActivity 4.7); HPGD (biochemical pActivity 4.55); RORC (biochemical pActivity 4.45)
WAY-304708: AMPC (biochemical pActivity 4.75)
ETOFYLLINE: AMPC (biochemical pActivity 4.75); LMNA (biochemical pActivity 5.58); ADORA2B (biochemical pActivity 4.76; cellular pActivity 4.76)
AUSTRICIN: AMPC (biochemical pActivity 4.8)
ORNIDAZOLE: AMPC (biochemical pActivity 4.8); CHRM1 (cellular pActivity 4.97)
WAY-646951: AMPC (biochemical pActivity 4.8); MAPT (biochemical pActivity 4.4); TSHR (biochemical pActivity 4.5)
MLS000548294: AMPC (biochemical pActivity 4.8); POLB (biochemical pActivity 4.7)
WAY-299404: AMPC (biochemical pActivity 4.8); REP (biochemical pActivity 4.5); TGR (biochemical pActivity 4.25)
PD227802: AMPC (biochemical pActivity 4.85)
PD230854: AMPC (biochemical pActivity 4.85)
WAY-344235: AMPC (biochemical pActivity 4.85); FTL (biochemical pActivity 4.3)
WAY-298145: AMPC (biochemical pActivity 4.85); MAPT (biochemical pActivity 4.55)
ML026: AMPC (biochemical pActivity 4.9)
Novobiocin sodium salt: AMPC (biochemical pActivity 4.9)
AMIPRILOSE: AMPC (biochemical pActivity 4.9)
CL-147688: AMPC (biochemical pActivity 4.9)
PD241616: AMPC (biochemical pActivity 4.9)
WAY-330076: AMPC (biochemical pActivity 4.9); TGR (biochemical pActivity 4.25); FFP (biochemical pActivity 4.45)
WAY-332078: AMPC (biochemical pActivity 4.9); TGR (biochemical pActivity 5.15)
PD217055: AMPC (biochemical pActivity 4.92)
FURALTADONE: AMPC (biochemical pActivity 4.95)
WAY-383705: AMPC (biochemical pActivity 4.95)
WAY-296824: AMPC (biochemical pActivity 4.95)
PD226187: AMPC (biochemical pActivity 4.95)
PD233358: AMPC (biochemical pActivity 4.95)
WAY-276430: AMPC (biochemical pActivity 4.95); ALDH1A1 (biochemical pActivity 4.6)
